Organism: Caenorhabditis elegans
Source: Gene Ontology annotations
Aspect: biological process
Evidence codes: IBA biological aspect of ancestor; IDA direct assay; IEA electronic annotation; IGI genetic interaction; IMP mutant phenotype; ISS sequence or structural similarity

Genes annotated directly (11):
- erm-1 (Moesin/ezrin/radixin homolog 1): involved in, IMP PMID:15242805
- ced-12 (Cell death abnormality protein 12): involved in, IDA PMID:11703939; IBA
- aipl-1 (Anaphase-promoting complex subunit 4-like WD40 domain-containing protein): involved in, IGI with unc-78 PMID:21551072
- zoo-1 (Tight junction protein ZO-1): involved in, IMP PMID:18718757
- lev-11 (Levamisole resistant protein 11;Tropomyosin;Tropomyosin isoforms a/b/d/f;Tropomyosin isoforms c/e): involved in, IMP PMID:11901171; IBA; IEA
- fhod-1 (FH1/FH2 domain-containing protein 3;FH1/FH2 domain-containing protein 3-like;Formin HOmology Domain): involved in, IMP PMID:24778933; IBA
- rsf-1 (Ras association domain-containing protein 1 homolog): involved in, IMP PMID:23103556
- rac-2 (Ras-related protein rac-2): involved in, IGI with mig-2, ced-10 (occurs in HSN) PMID:24439377; IBA
- wve-1 (WH2 domain-containing protein;Wiskott-Aldrich syndrome protein family member): involved in, IMP (occurs in HSN) PMID:24439377; ISS PMID:12640035
- mig-2 (Ras-related C3 botulinum toxin substrate 1;Signal recognition particle protein): involved in, IMP (occurs in HSN) PMID:24439377; IBA
- gex-3 (Membrane-associated protein gex-3): involved in, IMP (occurs in HSN) PMID:24439377

Genes annotated directly: involved in, IBA (33):
- cdc-42 (Cell division control protein 42 homolog)
- pod-1 (Coronin-7)
- chw-1 (CHp/Wrch Rho-like protein homolog)
- cpn-3 (Calponin-homology (CH) domain-containing protein)
- cpn-4 (Calponin-homology (CH) domain-containing protein)
- cpn-2 (Calponin-homology (CH) domain-containing protein;Transgelin)
- tag-138 (ENTH domain-containing protein)
- rga-6 (Rho-GAP domain-containing protein)
- B0303.7 (SH3 domain-containing protein)
- hum-8 (Myosin motor domain-containing protein)
- cdap-2 (SH3 domain-containing protein)
- cas-2 (C-CAP/cofactor C-like domain-containing protein)
- hum-10 (Myosin motor domain-containing protein)
- rho-1 (Ras-like GTP-binding protein rhoA)
- unc-94 (Tropomodulin)
- hum-6 (Unconventional myosin heavy chain 6)
- clik-2 (Calponin-like protein clik-2)
- ced-10 (Ras-related protein ced-10)
- hum-4 (Myosin motor domain-containing protein)
- spe-15 (Myosin VI cargo binding domain-containing protein;Myosin motor domain-containing protein)
- Y71H2AM.12 (Ras-related protein Rab-18)
- hipr-1 (Huntington interacting protein related 1)
- tmd-2 (Tropomodulin)
- cpn-1 (Calponin-homology (CH) domain-containing protein)
- clik-1 (Calponin-like protein OV9M)
- unc-87 (Protein unc-87)
- nab-1 (Neurabin-1)
- crp-1 (Cdc-42 Related Protein)
- hum-2 (Dilute domain-containing protein;Myosin motor domain-containing protein)
- cas-1 (Adenylyl cyclase-associated protein;C-CAP/cofactor C-like domain-containing protein)
- cor-1 (Coronin-like protein cor-1)
- hum-5 (Unconventional myosin-Id)
- hum-1 (Unconventional myosin-Ie)

Genes annotated directly: involved in, IEA (4):
- W02H5.2 (SOCS box domain-containing protein)
- Y57G11C.1147 (Protein BRICK1)
- unc-78 (Actin-interacting protein 1)
- tth-1 (Thymosin beta)

Further genes annotated to more specific terms (40):
- add-1 (Adducin-related protein 1;Class II aldolase/adducin N-terminal domain-containing protein)
- ani-1 (Anillin-like protein 1)
- arx-1 (Actin-related protein 3)
- arx-2 (Actin-related protein 2)
- arx-3 (Actin-related protein 2/3 complex subunit)
- arx-4 (putative actin-related protein 2/3 complex subunit 2)
- arx-5 (putative actin-related protein 2/3 complex subunit 3)
- arx-6 (putative actin-related protein 2/3 complex subunit 4)
- arx-7 (Actin-related protein 2/3 complex subunit 5)
- C46H11.3 (putative actin-related protein 2/3 complex subunit 5)
- ced-3 (Cell death protein 3 subunit p17)
- ced-4 (Cell death protein 4)
- ced-9 (Apoptosis regulator ced-9)
- cyk-1 (WAPL domain-containing protein)
- ddl-1 (WASH complex subunit homolog 3)
- ddl-2 (WASH complex subunit homolog 1)
- egl-1 (Programmed cell death activator egl-1)
- exc-6 (Excretory canal abnormal protein 6)
- F53E2.2 (Actin-depolymerizing factor 1)
- fli-1 (Protein flightless-1 homolog)
- frg-1 (Protein FRG1 homolog)
- gsnl-1 (Gelsolin-like protein 1)
- ifas-1 (PUD1_2 domain-containing protein)
- ifas-2 (Inducible FAScin Domain containing)
- ifas-3 (Ig-like domain-containing protein)
- inft-2 (FH2 domain-containing protein)
- ipla-2 (Intracellular phospholipase A2)
- ipla-3 (Phospholipase A(2);phospholipase A2)
- pat-10 (EF-hand domain-containing protein)
- pes-7 (Calponin-homology (CH) domain-containing protein)
- pfn-2 (Profilin-2)
- pfn-3 (Profilin-3)
- plst-1 (Calponin-homology (CH) domain-containing protein)
- ric-7 (CRAL-TRIO domain-containing protein;DUF1336 domain-containing protein;uncharacterized protein)
- syg-1 (Ig-like domain-containing protein;Synaptogenesis protein syg-1)
- tag-273 (LIM zinc-binding domain-containing protein)
- ttc-17 (TPR_REGION domain-containing protein)
- twf-2 (Twinfilin)
- viln-1 (HP domain-containing protein)
- wshc-5 (WASH complex subunit strumpellin)

GO term: actin filament organization
A process that is carried out at the cellular level which results in the assembly, arrangement of constituent parts, or disassembly of cytoskeletal structures comprising actin filaments. Includes processes that control the spatial distribution of actin filaments, such as organizing filaments into meshworks, bundles, or other structures, as by cross-linking.
Identifier: GO:0007015
Synonyms: actin filament organisation
Parent terms: is a supramolecular fiber organization; part of actin cytoskeleton organization
Child terms with annotated genes: actin polymerization or depolymerization (23); skeletal muscle thin filament assembly (3); actin nucleation (9); actin filament bundle organization (8); muscle thin filament assembly (5); actomyosin contractile ring assembly actin filament organization (1)
